Organism: Homo sapiens
Source: MSigDB 2026.2.Hs, GO biological process

Members (5):
- TENM4 (teneurin transmembrane protein 4)
- CNTN1 (contactin 1)
- MIOS (meiosis regulator for oocyte development)
- MAG (myelin associated glycoprotein)
- ABCA2 (ATP binding cassette subfamily A member 2)

Set: GOBP_CENTRAL_NERVOUS_SYSTEM_MYELIN_FORMATION
central nervous system myelin formation
Exact source: GO:0032289
